Organism: Bos taurus
Source: Gene Ontology annotations
Aspect: molecular function
Evidence codes: IBA biological aspect of ancestor; IEA electronic annotation

Genes annotated directly (1):
- TAPBPL (TAP binding protein like): enables, IBA; IEA

GO term: MHC class I protein complex binding
Binding to a class I major histocompatibility complex.
Identifier: GO:0023024
Parent terms: is a MHC protein complex binding
